# ZNF221 (zinc finger protein 221)

Organism: Homo sapiens
Source: ChEA3 tissue library, adipose
Content: genes co-expressed with the factor in samples of this tissue

Co-expressed genes (300):
ZSCAN20, ZNF852, CCDC62, ZRANB3, TRAF3IP2, ZFP82, FIP1L1, AP3B1, ZNF346, CABYR, GNL3L, GS1-124K5.2, SLC4A1AP, ZNF283, B3GALNT2, CTD-2583A14.10, EVC2, DRP2, ZNF225, CANX, YWHABP2, FRRS1, ZNF573, SMIM5, GALK2,
CHURC1-FNTB, DHX40P1, MTCL3, MORN1, HSF2BP, TG, CFAP20DC, ZNF45, LARS1, ZNF250, AC068533.7, TTLL11, SLC12A2, FANCM, PHTF1, LY75-CD302, ZNF619, RASAL1, INMT-MINDY4, ENOX1, SPICE1, ZNF227, CEACAM5, RP11-244H3.4, MAEL,
TMEM40, PMF1-BGLAP, MROH2B, SWSAP1, PYDC1, KRT17P5, ZNF569, NT5C3AP1, LEMD3, AC002985.3, ZNF222, RP5-874C20.8, WFDC9, MDH1B, C6orf118, SPEM1, CTD-2026G22.1, GYPA, RP11-169K16.8, RP3-369A17.6, ZNF846, MPO, SLC25A32, KDM1B, TGS1,
CHD4, FERRY3, RNF183, ZFP37, INTS8, TCN1, KIAA0586, AIRE, CFAP65, ZNF74, CPSF4L, VPS50, ARPC4-TTLL3, ZNF143, AC002310.11, ABRAXAS1, N4BP2, BIVM-ERCC5, MED17, DNAJC16, ZIM2, TAF2, AC096949.1, PRRG2, ZNF530,
RPL28, GAL3ST1, WNK3, TBATA, STRN3, MPP4, AP4E1, CATSPER3, RIBC1, SCLT1, RP11-468E2.4, EPX, NLRP6, PRPF4, ZNF622, LIPT2, SEC23A, FAM161A, ABLIM2, RBM11, LYLDT1, RP11-1365D11.1, DCP1B, ADM, DDX10,
ANKRD26, UTP15, SLC16A4, PTPN5, ZNF670, AQP7P3, RBAK-RBAKDN, HAUS8, YBX3, APOBEC3H, VASP, MSANTD3-TMEFF1, C8G, AK7, TMPRSS4, RFT1, TP53BP1, REST, SYAP1, VWA2, SUGCT, UBE3C, GEM, TSKS, TRMT2B,
SMARCC1, ZNF567, KRABD1, VRK1, LRRC56, ZBTB49, UTP25, CCDC15, MRPS22, CCDC24, INVS, TDRD1, ZNF260, MAP4K4, PARN, UTP20, GABRD, SMARCA4, ZNF714, ACAP2, CCDC157, KRT77, GTPBP10, PHOSPHO2, ZNF764,
TMTC3, TRAPPC11, DSEL, COP1, BLTP3B, OIP5, AC008074.1, TOR1AIP1, CXCL13, DGKG, LARP4, OGFOD1, TMEM67, NAE1, MRPS30, HYLS1, THOC5, RP11-176H8.1, CSNK1G3, SKIC3, TRIM32, ELL3, SBNO1, DNAJC24, CATSPER2P1,
TRPC3, CPLANE1, ART5, FCN3, AC007192.4, ANKRD17, ALS2, TERF2, QNG1, DNAJC13, IL1RAP, TNPO1, FSBP, PKNOX1, POLR1B, CCDC163, SPA17, DNAH14, SPAST, LENG1, NUP133, TRIM24, METTL15, PTPN13, NME6,
PTPRK, SYDE2, APOC3, MTMR14, PKIA, FDXACB1, GFRA3, SLF1, ZNF236, USP25, THRAP3, HAGHL, ZNF81, CDKN3, MIB1, TOR1AIP2, ATP8B3, DYM, ZNF286A, DNAJC6, RSPO2, ECD, ZNF568, ZNF2, PDCD11,
ZHX1-C8orf76, ZNF772, IKZF2, PES1, PUM3, TDP1, ZNF559-ZNF177, NHEJ1, LIN9, LRRC58, PCSK1, HUS1, POLR3D, PPIB, GEMIN5, DLGAP3, CFAP57, PLEKHA4, RLIM, ZZZ3, CAMK2D, VEPH1, REV3L, SH2D4B, ZNF280C,
ADGRF2P, TYW1B, FGGY, FKTN, GTF3C3, PRDM5, WDR83, SDCCAG8, EMC1, PAPOLG, TCFL5, HELQ, PCDH18, PAXIP1, RAB23, TTC21B, PCDHGA8, SNIP1, ZNF484, NPAT, PPP1R3F, ZBED6, RANBP17, GXYLT2, ZFP64
